# protein localization to Golgi apparatus (GO:0034067)

Organism: Drosophila melanogaster
Source: FlyEnrichr library GO Biological Process GeneRIF
Set type: genes linked to the term through PubMed papers that mention both

Genes (22):
- 192347
- Arl1 (ADP ribosylation factor-like 1)
- arm (armadillo)
- dsh (dishevelled)
- Egfr (Epidermal growth factor receptor)
- fwd (four wheel drive)
- garz (gartenzwerg)
- Gmap (Golgi microtubule-associated protein)
- grk (gurken)
- Hrs (Hepatocyte growth factor regulated tyrosine kinase substrate)
- if (inflated)
- Klp64D (Kinesin-like protein at 64D)
- N (Notch)
- Rab1 (Rab1)
- Rab11 (Rab11)
- Rab8 (Rab8)
- sau (sauron)
- scb (scab)
- SelG (Selenoprotein G)
- spdo (sanpodo)
- strat (stratum)
- Syx1A (Syntaxin 1A)
